GO term: dTDP biosynthetic process
Species: Caenorhabditis elegans
Database: Gene Ontology annotations
Description: The chemical reactions and pathways resulting in the formation of dTDP, deoxyribosylthymine diphosphate (2'-deoxyribosylthymine5'-diphosphate).
Identifier: GO:0006233
Synonyms: dTDP anabolism; dTDP biosynthesis; dTDP formation; dTDP synthesis
Parent terms: is a pyrimidine deoxyribonucleoside diphosphate biosynthetic process; is a pyrimidine deoxyribonucleotide biosynthetic process; is a dTDP metabolic process
Aspect: biological process
Evidence codes: IBA biological aspect of ancestor; IEA electronic annotation

Genes annotated directly (1):
- dtmk-1 (Thymidylate kinase): involved in, IEA; IBA
